Organism: Arabidopsis thaliana
Source: Gene Ontology annotations
Aspect: molecular function
Evidence codes: IBA biological aspect of ancestor; IDA direct assay; IEA electronic annotation; IMP mutant phenotype; ISS sequence or structural similarity

Genes annotated directly (1):
- DELTA-OAT (ornithine-delta-aminotransferase): enables, IMP PMID:18419821; IDA PMID:9576796; IEA; IBA; 1 more

GO term: L-ornithine transaminase activity
Catalysis of the reaction: a 2-oxocarboxylate + L-ornithine = L-glutamate 5-semialdehyde + an L-alpha-amino acid.
Identifier: GO:0004587
Synonyms: ornithine aminotransferase activity; ornithine-oxo-acid aminotransferase activity
Parent terms: is a transaminase activity
